G2/M DNA damage checkpoint pathway
Rattus norvegicus, Rat Genome Database Pathway Ontology annotations

The G2/M checkpoint pathways assure the genome is replicated only once per cell cycle. The checkpoints control for damaged and un-replicated DNA. Various DNA damage checkpoints lead to inhibition of the cyclin-dependent kinases that regulate the next cell cycle point.

Identifier: PW:0000384
Parent terms: is a G2/M checkpoint pathway
Evidence codes: IEA electronic annotation; IMP mutant phenotype; ISO sequence orthology

Genes annotated directly (4):
- Ccnb1 (cyclin B1): IEA
- Cdk1 (cyclin-dependent kinase 1): IEA
- Chek1 (checkpoint kinase 1): IMP PMID:11278490
- Trex1 (three prime repair exonuclease 1): ISO PMID:11721054
